Organism: Homo sapiens
Source: DSigDB
Evidence: ChEMBL activity

Targets (1):
- TSHR (thyroid stimulating hormone receptor): Potency 19952.6 nM

Compound: Coumarin-3-carboxylic acid
